Gene set: Cucumber intake 104210
Species: Homo sapiens
Database: Enrichr library UK Biobank GWAS v1
Set type: genes mapped to variants associated with a trait
Resource: https://www.ukbiobank.ac.uk/tag/gwas/

Genes (11):
BNIP3L C1orf21 CDH6 CREB1 DLGAP5 FBXL17 GLI3 GPR75-ASB3 KIF4B PFAS ZNF184
